# Lithium

Organism: Homo sapiens
Source: Enrichr library PhenGenI Association 2021
Set type: genes mapped to variants associated with a trait
Resource: https://www.ncbi.nlm.nih.gov/gap/phegeni

Genes (66):
- GADL1 (GAD like acidic amino acid decarboxylase 1)
- HNRNPA1P70 (heterogeneous nuclear ribonucleoprotein A1 pseudogene 70)
- TSLIG3B (tRNA splicing ligase complex subunit 3B)
- HSPD1P6 (heat shock protein family D (Hsp60) member 1 pseudogene 6)
- DYNC1H1 (dynein cytoplasmic 1 heavy chain 1)
- EGFR (epidermal growth factor receptor)
- DUXAP6 (double homeobox A pseudogene 6)
- IRX4-DT (IRX4 divergent transcript)
- HSD52 (uncharacterized LOC729467)
- SESTD1 (SEC14 and spectrin domain containing 1)
- FXNP1 (frataxin pseudogene 1)
- CCDC171 (coiled-coil domain containing 171)
- ARL2BPP1 (ARF like GTPase 2 binding protein pseudogene 1)
- GPC5 (glypican 5)
- MAP3K4 (mitogen-activated protein kinase kinase kinase 4)
- NEURL1 (neuralized E3 ubiquitin protein ligase 1)
- SEMA5A (semaphorin 5A)
- ARSG (arylsulfatase G)
- IGFBP1 (insulin like growth factor binding protein 1)
- CICP20 (capicua transcriptional repressor pseudogene 20)
- RPL7P3 (ribosomal protein L7 pseudogene 3)
- RBMS3 (RNA binding motif single stranded interacting protein 3)
- TCF3 (transcription factor 3)
- TRANK1 (tetratricopeptide repeat and ankyrin repeat containing 1)
- FGFR3P4 (fibroblast growth factor receptor 3 pseudogene 4)
- SEC61G (SEC61 translocon subunit gamma)
- PPIAP22 (peptidylprolyl isomerase A pseudogene 22)
- LAMP3 (lysosome associated membrane protein 3)
- GFRA2 (GDNF family receptor alpha 2)
- RNA5SP326 (RNA, 5S ribosomal pseudogene 326)
- CSMD2 (CUB and Sushi multiple domains 2)
- SCML2P2 (SCML2 pseudogene 2)
- NRXN3 (neurexin 3)
- TTC6 (tetratricopeptide repeat domain 6)
- HDAC9 (histone deacetylase 9)
- LOXL2 (lysyl oxidase like 2)
- IRX2 (iroquois homeobox 2)
- LOC90768
- SLCO3A1 (solute carrier organic anion transporter family member 3A1)
- SLCO4A1 (solute carrier organic anion transporter family member 4A1)
- LINC00290 (long independently transcribed non-coding RNA 290)
- STMND1 (stathmin domain containing 1)
- ICA1 (islet cell autoantigen 1)
- LOC101928516 (uncharacterized LOC101928516)
- CNTN5 (contactin 5)
- PLET1 (placenta expressed transcript 1)
- LCMT1 (leucine carboxyl methyltransferase 1)
- USP32P4 (ubiquitin specific peptidase 32 pseudogene 4)
- LOC100507156
- LINC01014 (long independently transcribed non-coding RNA 1014)
- ZNF236 (zinc finger protein 236)
- NOTCH4 (notch receptor 4)
- PKP2 (plakophilin 2)
- CDKL2 (cyclin dependent kinase like 2)
- LHFPL3 (LHFPL tetraspan subfamily member 3)
- SLC6A6P1 (solute carrier family 6 member 6 pseudogene 1)
- MAPKAPK5P1 (MAPKAPK5 pseudogene 1)
- ODAPH (odontogenesis associated phosphoprotein)
- SPRED1 (sprouty related EVH1 domain containing 1)
- PANK1 (pantothenate kinase 1)
- RBM24 (RNA binding motif protein 24)
- IFNG (interferon gamma)
- SSTR1 (somatostatin receptor 1)
- RPL36AP47 (ribosomal protein L36a pseudogene 47)
- LOHAN2 (lncRNA oncogene in head and neck cancer 2)
- LINC00229 (long independently transcribed non-coding RNA 229)
